Structure: ABprppaaaapa
Species: Caenorhabditis elegans
Database: Alliance of Genome Resources curated wild-type expression
Description: embryonic cell
Identifier: WBbt:0005997
Parent terms: is a apoptotic cell; is a embryonic cell

Genes expressed here (3):
- egl-18 (Putative transcription factor egl-18): (Nematoda Life Stage, in situ reporter) PMID:11532911
- elt-6 (Transcription factor elt-6): (Nematoda Life Stage, in situ reporter) PMID:11532911
- ten-1 (EGF-like domain-containing protein;Teneurin-1;Tox-GHH domain-containing protein): (Nematoda Life Stage, in situ reporter) PMID:15936327
